negative regulation of single-species biofilm formation in or on host organism
Canis lupus familiaris, Gene Ontology annotations

Any process that stops, prevents or reduces the frequency, rate or extent of single-species biofilm formation in or on host organism.

Identifier: GO:1900229
Synonyms: down regulation of single-species biofilm formation in or on host organism; down-regulation of single-species biofilm formation in or on host organism; downregulation of single-species biofilm formation in or on host organism
Parent terms: is a negative regulation of single-species biofilm formation; is a regulation of single-species biofilm formation in or on host organism
Regulates: negatively regulates single-species biofilm formation in or on host organism
Aspect: biological process
Evidence codes: IEA electronic annotation

Genes annotated directly (2):
- LTF (lactotransferrin): involved in, IEA
- BPIFA1 (BPI fold containing family A member 1): involved in, IEA
